AGCUCAG
Arabidopsis thaliana, miEAA, miRBase Seed family mature

microRNAs (2):
- ath-miR390a-5p
- ath-miR390b-5p
